interleukin-12 beta subunit binding
Homo sapiens, Gene Ontology annotations

Binding to the beta subunit of interleukin-12.

Identifier: GO:0042163
Synonyms: CLMFp40 binding; IL-12B binding; IL-12p40 binding; NKSFp40 binding
Parent terms: is a interleukin-12 binding
Aspect: molecular function
Evidence codes: IEA electronic annotation; IPI physical interaction

Genes annotated directly (1):
- IL12A (interleukin 12A): enables, IPI with IL12B PMID:11023671; IPI with UniProtKB:P68220 PMID:11023671; IEA
